# vab-1

Organism: Caenorhabditis elegans
Source: WormEnrichr library Gene Interaction Hubs BioGRID 2018
Set type: interaction partners of the named gene

Genes (44):
- hnd-1 (Hand transcription factor 1)
- his-37 (Histone H4)
- lin-12 (lin-12/Notch intracellular domain)
- hmg-1.2 (High mobility group protein 1.2)
- unc-120 (Serum response factor homolog)
- lin-40 (DIOX_N domain-containing protein;ELM2 domain-containing protein)
- nhr-49 (NR LBD domain-containing protein;Nuclear hormone receptor family member nhr-49)
- hgrs-1 (Hepatocyte growth factor-regulated tyrosine kinase substrate)
- egl-27 (Egg-laying defective protein 27;GATA-type domain-containing protein)
- mes-1 (Protein mes-1)
- ham-3 (SWI/SNF chromatin-remodeling accessory subunit 1)
- nhr-8 (Nuclear hormone receptor family member nhr-8)
- dpy-30 (Dosage compensation protein dpy-30)
- unc-52 (Basement membrane proteoglycan;Basement membrane-specific heparan sulfate proteoglycan core protein;Ig-like domain-containing protein)
- hlh-1 (Myoblast determination protein 1 homolog)
- sdc-2 (Sex determination and dosage compensation protein sdc-2)
- htz-1 (Histone H2A.V)
- his-31 (Histone H4)
- cdk-12 (Cyclin-dependent kinase 12)
- gex-3 (Membrane-associated protein gex-3)
- nhr-66 (Nuclear hormone receptor family member nhr-66)
- nhr-6 (Nuclear hormone receptor family member nhr-6)
- ldb-1 (LIM domain-binding protein 1;LIM interaction domain-containing protein)
- dpy-22 (Mediator of RNA polymerase II transcription subunit 12)
- csnk-1 (Casein kinase I gamma)
- din-1 (Daf-12-interacting protein 1)
- qua-1 (Protein qua-1)
- pbrm-1 (Bromo domain-containing protein;HMG box domain-containing protein)
- egl-18 (Putative transcription factor egl-18)
- swsn-9 (Bromo domain-containing protein)
- cdk-8 (Cyclin-dependent kinase 8)
- mel-28 (Protein mel-28)
- ptr-24 (SSD domain-containing protein)
- aps-2 (AP complex subunit sigma)
- lin-29 (C2H2-type domain-containing protein;Zinc finger transcription factor lin-29)
- ceh-32 (Homeobox protein ceh-32)
- abi-1 (SH3 domain-containing protein)
- mys-1 (Histone acetyltransferase Tip60 homolog)
- cdc-42 (Cell division control protein 42 homolog)
- let-653 (Protein let-653)
- dsh-2 (DiSHevelled related)
- trr-1 (Transcription-associated protein 1)
- swsn-3 (HMG box domain-containing protein)
- lin-59 (putative histone-lysine N-methyltransferase lin-59)
